# Sarcomatoid Renal Cell Carcinoma

Organism: Homo sapiens
Source: DisGeNET, curated associations
Class: Neoplastic Process

Associated genes (128):
- ACHE (acetylcholinesterase (Yt blood group)): score 0.30; CTD; 1 papers
- ACY1 (aminoacylase 1): score 0.30; CTD; 1 papers
- ALAD (aminolevulinate dehydratase): score 0.30; CTD; 1 papers
- ALDH1A1 (aldehyde dehydrogenase 1 family member A1): score 0.30; CTD; 1 papers
- ALK (ALK receptor tyrosine kinase): score 0.30; CTD; 1 papers
- ALOX5 (arachidonate 5-lipoxygenase): score 0.30; CTD; 1 papers
- ALOX12B (arachidonate 12-lipoxygenase, 12R type): score 0.30; CTD; 1 papers
- ANXA4 (annexin A4): score 0.30; CTD; 1 papers
- APAF1 (apoptotic peptidase activating factor 1): score 0.30; CTD; 1 papers
- BIRC5 (baculoviral IAP repeat containing 5): score 0.30; CTD; 1 papers
- APRT (adenine phosphoribosyltransferase): score 0.30; CTD; 1 papers
- BCHE (butyrylcholinesterase): score 0.30; CTD; 1 papers
- CAPG (capping actin protein, gelsolin like): score 0.30; CTD; 1 papers
- CASP2 (caspase 2): score 0.30; CTD; 1 papers
- SCARB1 (scavenger receptor class B member 1): score 0.30; CTD; 1 papers
- CNN2 (calponin 2): score 0.30; CTD; 1 papers
- CRABP1 (cellular retinoic acid binding protein 1): score 0.30; CTD; 1 papers
- CRYAB (crystallin alpha B): score 0.30; CTD; 1 papers
- CTSB (cathepsin B): score 0.30; CTD; 1 papers
- CTSD (cathepsin D): score 0.30; CTD; 1 papers
- DAPK1 (death associated protein kinase 1): score 0.30; CTD; 1 papers
- EEF2 (eukaryotic translation elongation factor 2): score 0.30; CTD; 1 papers
- EPAS1 (endothelial PAS domain protein 1): score 0.30; CTD; 1 papers
- ERBB2 (erb-b2 receptor tyrosine kinase 2): score 0.30; CTD; 1 papers
- FLT1 (fms related receptor tyrosine kinase 1): score 0.30; CTD; 1 papers
- MTOR (mechanistic target of rapamycin kinase): score 0.30; CTD; 1 papers
- GJB1 (gap junction protein beta 1): score 0.30; CTD; 1 papers
- GRB7 (growth factor receptor bound protein 7): score 0.30; CTD; 1 papers
- GSTM1 (glutathione S-transferase mu 1): score 0.30; CTD; 2 papers
- GSTP1 (glutathione S-transferase pi 1): score 0.30; CTD; 1 papers
- GSTT1 (glutathione S-transferase theta 1): score 0.30; CTD; 2 papers
- HARS1 (histidyl-tRNA synthetase 1): score 0.30; CTD; 1 papers
- HSPA9 (heat shock protein family A (Hsp70) member 9): score 0.30; CTD; 1 papers
- HSPB1 (heat shock protein family B (small) member 1): score 0.30; CTD; 1 papers
- HSPD1 (heat shock protein family D (Hsp60) member 1): score 0.30; CTD; 1 papers
- IFNA2 (interferon alpha 2): score 0.30; CTD; 1 papers
- IL4R (interleukin 4 receptor): score 0.30; CTD; 2 papers
- IL6 (interleukin 6): score 0.30; CTD; 1 papers
- IL6R (interleukin 6 receptor): score 0.30; CTD; 1 papers
- IL13 (interleukin 13): score 0.30; CTD; 1 papers
- KCNMA1 (potassium calcium-activated channel subfamily M alpha 1): score 0.30; CTD; 1 papers
- KRT7 (keratin 7): score 0.30; CTD; 2 papers
- KRT8 (keratin 8): score 0.30; CTD; 1 papers
- KRT32 (keratin 32): score 0.30; CTD; 1 papers
- L1CAM (L1 cell adhesion molecule): score 0.30; CTD; 1 papers
- LDHB (lactate dehydrogenase B): score 0.30; CTD; 1 papers
- M6PR (mannose-6-phosphate receptor, cation dependent): score 0.30; CTD; 1 papers
- MET (MET proto-oncogene, receptor tyrosine kinase): score 0.30; CTD; 1 papers
- MITF (melanocyte inducing transcription factor): score 0.30; CTD; 1 papers
- MUC4 (mucin 4, cell surface associated): score 0.30; CTD; 1 papers
- NF2 (NF2, moesin-ezrin-radixin like (MERLIN) tumor suppressor): score 0.30; CTD; 1 papers
- OGG1 (8-oxoguanine DNA glycosylase): score 0.30; CTD; 0 papers
- PEBP1 (phosphatidylethanolamine binding protein 1): score 0.30; CTD; 1 papers
- PAK1 (p21 (RAC1) activated kinase 1): score 0.30; CTD; 1 papers
- PDHB (pyruvate dehydrogenase E1 subunit beta): score 0.30; CTD; 1 papers
- PGK1 (phosphoglycerate kinase 1): score 0.30; CTD; 1 papers
- PIK3CA (phosphatidylinositol-4,5-bisphosphate 3-kinase catalytic subunit alpha): score 0.30; CTD; 1 papers
- POMC (proopiomelanocortin): score 0.30; CTD; 1 papers
- PRCC (proline rich mitotic checkpoint control factor): score 0.30; CTD; 0 papers
- PTEN (phosphatase and tensin homolog): score 0.30; CTD; 1 papers
- PTGS2 (prostaglandin-endoperoxide synthase 2): score 0.30; CTD; 1 papers
- PVALB (parvalbumin): score 0.30; CTD; 1 papers
- RELA (RELA proto-oncogene, NF-kB subunit): score 0.30; CTD; 1 papers
- RYR1 (ryanodine receptor 1): score 0.30; CTD; 1 papers
- SFRP2 (secreted frizzled related protein 2): score 0.30; CTD; 1 papers
- SLC2A1 (solute carrier family 2 member 1): score 0.30; CTD; 1 papers
- SLC5A3 (solute carrier family 5 member 3): score 0.30; CTD; 1 papers
- SOD2 (superoxide dismutase 2): score 0.30; CTD; 1 papers
- ELOC (elongin C): score 0.30; CTD; 1 papers
- HNF1A (HNF1 homeobox A): score 0.30; CTD; 0 papers
- HNF1B (HNF1 homeobox B): score 0.30; CTD; 0 papers
- TFE3 (transcription factor binding to IGHM enhancer 3): score 0.30; CTD; 0 papers
- TGM2 (transglutaminase 2): score 0.30; CTD; 1 papers
- TP53 (tumor protein p53): score 0.30; CTD; 4 papers
- TSC1 (TSC complex subunit 1): score 0.30; CTD; 1 papers
- VHL (von Hippel-Lindau tumor suppressor): score 0.30; CTD; 9 papers
- MLLT10 (MLLT10 histone lysine methyltransferase DOT1L cofactor): score 0.30; CTD; 1 papers
- KDM5C (lysine demethylase 5C): score 0.30; CTD; 1 papers
- BAP1 (BRCA1 associated deubiquitinase 1): score 0.30; CTD; 4 papers
- TAGLN2 (transgelin 2): score 0.30; CTD; 1 papers
- UNC5C (unc-5 netrin receptor C): score 0.30; CTD; 1 papers
- CRADD (CARD and death domain containing adaptor protein): score 0.30; CTD; 1 papers
- TNFSF10 (TNF superfamily member 10): score 0.30; CTD; 1 papers
- FPGT (fucose-1-phosphate guanylyltransferase): score 0.30; CTD; 1 papers
- INPP4B (inositol polyphosphate-4-phosphatase type II B): score 0.30; CTD; 1 papers
- RPL14 (ribosomal protein L14): score 0.30; CTD; 1 papers
- ADIPOQ (adiponectin, C1Q and collagen domain containing): score 0.30; CTD; 1 papers
- ZNF536 (zinc finger protein 536): score 0.30; CTD; 1 papers
- KEAP1 (kelch like ECH associated protein 1): score 0.30; CTD; 1 papers
- CUL7 (cullin 7): score 0.30; CTD; 1 papers
- NDRG1 (N-myc downstream regulated 1): score 0.30; CTD; 1 papers
- CPQ (carboxypeptidase Q): score 0.30; CTD; 1 papers
- BTG3 (BTG anti-proliferation factor 3): score 0.30; CTD; 1 papers
- AKAP13 (A-kinase anchoring protein 13): score 0.30; CTD; 1 papers
- RNF139 (ring finger protein 139): score 0.30; CTD; 0 papers
- PDXDC1 (pyridoxal dependent decarboxylase domain containing 1): score 0.30; CTD; 1 papers
- SYNE2 (spectrin repeat containing nuclear envelope protein 2): score 0.30; CTD; 1 papers
- PRAME (PRAME nuclear receptor transcriptional regulator): score 0.30; CTD; 1 papers
- YIPF3 (Yip1 domain family member 3): score 0.30; CTD; 1 papers
- PNKD (PNKD metallo-beta-lactamase domain containing): score 0.30; CTD; 1 papers
- SETD2 (SET domain containing 2, histone lysine methyltransferase): score 0.30; CTD; 2 papers
- SHANK1 (SH3 and multiple ankyrin repeat domains 1): score 0.30; CTD; 1 papers
- LRP1B (LDL receptor related protein 1B): score 0.30; CTD; 1 papers
- TET2 (tet methylcytosine dioxygenase 2): score 0.30; CTD; 1 papers
- PBRM1 (polybromo 1): score 0.30; CTD; 2 papers
- PIDD1 (p53-induced death domain protein 1): score 0.30; CTD; 1 papers
- AP5M1 (adaptor related protein complex 5 subunit mu 1): score 0.30; CTD; 1 papers
- FMN2 (formin 2): score 0.30; CTD; 1 papers
- SPTBN4 (spectrin beta, non-erythrocytic 4): score 0.30; CTD; 1 papers
- AHNAK (AHNAK nucleoprotein): score 0.30; CTD; 1 papers
- BIRC7 (baculoviral IAP repeat containing 7): score 0.30; CTD; 2 papers
- LMAN2L (lectin, mannose binding 2 like): score 0.30; CTD; 1 papers
- CARD11 (caspase recruitment domain family member 11): score 0.30; CTD; 1 papers
- SLC49A4 (solute carrier family 49 member 4): score 0.30; CTD; 0 papers
- NAV3 (neuron navigator 3): score 0.30; CTD; 1 papers
- ZNF765 (zinc finger protein 765): score 0.30; CTD; 1 papers
- NLRP12 (NLR family pyrin domain containing 12): score 0.30; CTD; 1 papers
- ZNF804A (zinc finger protein 804A): score 0.30; CTD; 1 papers
- CSMD3 (CUB and Sushi multiple domains 3): score 0.30; CTD; 2 papers
- LRRK2 (leucine rich repeat kinase 2): score 0.30; CTD; 1 papers
- ASB15 (ankyrin repeat and SOCS box containing 15): score 0.30; CTD; 1 papers
- DNHD1 (dynein heavy chain domain 1): score 0.30; CTD; 1 papers
- FAAH2 (fatty acid amide hydrolase 2): score 0.30; CTD; 1 papers
- FLCN (folliculin): score 0.30; CTD; 1 papers
- OR4C13 (olfactory receptor family 4 subfamily C member 13): score 0.30; CTD; 1 papers
- VMO1 (vitelline membrane outer layer 1 homolog): score 0.30; CTD; 1 papers
- MSGN1 (mesogenin 1): score 0.30; CTD; 1 papers
- FAM111B (FAM111 trypsin like peptidase B): score 0.30; CTD; 1 papers

UMLS: C1266043
